genomic imprinting
Sus scrofa, Gene Ontology annotations

The establishment of epigenetic modifications (imprints) during gametogenesis, and propagation of these imprints during the organism's life. Genomic imprinting leads to an asymmetry between the maternal and paternal alleles and differential expression of the corresponding alleles. This can happen through heterochromatin formation or differential chromatin loop formation.

Identifier: GO:0071514
Synonyms: DNA imprinting; establishment of genomic imprinting; genetic imprinting
Parent terms: is a epigenetic programming of gene expression; part of germ cell development
Aspect: biological process
Evidence codes: IBA biological aspect of ancestor; IEA electronic annotation

Genes annotated directly (1):
- ZDBF2 (zinc finger DBF-type containing 2): involved in, IBA

Genes annotated directly: involved in, IEA (4):
CTCFL, DNMT3L, GABRB3, PRMT7
